Organism: Homo sapiens
Source: Harmonizome dataset DrugBank Drug Targets
Set type: drug
Association: protein-drug associations by manual literature curation
Measurement: association by literature curation

Genes (30):
- DRD2 (dopamine receptor D2)
- CYP3A4 (cytochrome P450 family 3 subfamily A member 4)
- DRD1 (dopamine receptor D1)
- CHRM2 (cholinergic receptor muscarinic 2)
- HTR2A (5-hydroxytryptamine receptor 2A)
- HTR7 (5-hydroxytryptamine receptor 7)
- HTR1A (5-hydroxytryptamine receptor 1A)
- ADRA1A (adrenoceptor alpha 1A)
- HTR2C (5-hydroxytryptamine receptor 2C)
- ADRA2B (adrenoceptor alpha 2B)
- CHRM1 (cholinergic receptor muscarinic 1)
- CYP3A7 (cytochrome P450 family 3 subfamily A member 7)
- HTR1D (5-hydroxytryptamine receptor 1D)
- CHRM4 (cholinergic receptor muscarinic 4)
- HTR1E (5-hydroxytryptamine receptor 1E)
- ADRA1B (adrenoceptor alpha 1B)
- CHRM3 (cholinergic receptor muscarinic 3)
- ADRA2C (adrenoceptor alpha 2C)
- CYP1A2 (cytochrome P450 family 1 subfamily A member 2)
- DRD4 (dopamine receptor D4)
- HTR1B (5-hydroxytryptamine receptor 1B)
- ADRA2A (adrenoceptor alpha 2A)
- HTR3A (5-hydroxytryptamine receptor 3A)
- HRH1 (histamine receptor H1)
- DRD3 (dopamine receptor D3)
- DRD5 (dopamine receptor D5)
- CYP2D6 (cytochrome P450 family 2 subfamily D member 6 (gene/pseudogene))
- HTR6 (5-hydroxytryptamine receptor 6)
- CYP3A5 (cytochrome P450 family 3 subfamily A member 5)
- CHRM5 (cholinergic receptor muscarinic 5)

Gene list: Ziprasidone
A piperazine compound having 1,2-benzothiazol-3-yl- and 2-(6-chloro-1,3-dihydro-2-oxindol-5-yl)ethyl substituents attached to the nitrogen atoms. (Chemical Entities of Biological Interest Ontology, CHEBI_10119)
Link: http://www.drugbank.ca/drugs/DB00246
